Organism: Pseudomonas aeruginosa PAO1
Source: Gene Ontology annotations
Aspect: molecular function
Evidence codes: IBA biological aspect of ancestor; IEA electronic annotation

Genes annotated directly (1):
- trmB: enables, IEA; IBA

GO term: tRNA (guanine(46)-N7)-methyltransferase activity
Catalysis of the reaction: guanosine46 in tRNA + S-adenosyl-L-methionine = N7-methylguanosine46 in tRNA + S-adenosyl-L-homocysteine.
Identifier: GO:0008176
Synonyms: tRNA (guanine(46)-N7-)-methyltransferase activity; tRNA (guanosine(46)-N(7))-methyltransferase activity; tRNA (guanosine(46)-N7)-methyltransferase activity; tRNA (guanosine(46)-N7-)-methyltransferase activity
Parent terms: is a tRNA (guanine) methyltransferase activity
